essential hypertension
Xenopus laevis, Alliance of Genome Resources disease annotations

A hypertension with no known cause. It is the most common type of hypertension.

Identifier: DOID:10825
Synonyms: EHT; idiopathic hypertension; primary hypertension
Parent terms: is a hypertension
Evidence codes: IEA electronic annotation

Associated genes (48):
- havcr1.L (hepatitis A virus cellular receptor 1 L homeolog): marker via orthology, IEA based on HAVCR1 (Hsa)
- slc12a3l.S (solute carrier family 12 member 3 like S homeolog): implicated via orthology, IEA based on SLC12A3 (Hsa)
- nos2.S (nitric oxide synthase 2 S homeolog): implicated via orthology, IEA based on NOS2 (Hsa)
- ren.S (renin S homeolog): implicated via orthology, IEA based on REN (Hsa)
- grk4.L (G protein-coupled receptor kinase 4 L homeolog): implicated via orthology, IEA based on GRK4 (Hsa)
- nppb.L (natriuretic peptide B L homeolog): marker via orthology, IEA based on NPPB (Hsa)
- gnb3.S (guanine nucleotide binding protein (G protein), beta polypeptide 3 S homeolog): implicated via orthology, IEA based on GNB3 (Hsa)
- cyp3a5.L (cytochrome P450 family 3 subfamily A member 5 L homeolog): implicated via orthology, IEA based on CYP3A5 (Hsa)
- cat.2.L (catalase, gene 2 L homeolog): implicated via orthology, IEA based on CAT (Hsa)
- atp1b1.L (ATPase Na+/K+ transporting subunit beta 1 L homeolog): implicated via orthology, IEA based on ATP1B1 (Hsa)
- gnb3.L (guanine nucleotide binding protein (G protein), beta polypeptide 3 L homeolog): implicated via orthology, IEA based on GNB3 (Hsa)
- ptgis.L (prostaglandin I2 (prostacyclin) synthase L homeolog): implicated via orthology, IEA based on PTGIS (Hsa)
- add1.L (adducin 1 L homeolog): implicated via orthology, IEA based on ADD1 (Hsa)
- atp1b1.S (ATPase Na+/K+ transporting subunit beta 1 S homeolog): implicated via orthology, IEA based on ATP1B1 (Hsa)
- cat.3.S (catalase, gene 3 S homeolog): implicated via orthology, IEA based on CAT (Hsa)
- rbp4.S (retinol binding protein 4 S homeolog): marker via orthology, IEA based on RBP4 (Hsa)
- fto.L (FTO alpha-ketoglutarate dependent dioxygenase L homeolog): implicated via orthology, IEA based on FTO (Hsa)
- atp2a2.S (ATPase, Ca++ transporting, cardiac muscle, slow twitch 2 S homeolog): implicated via orthology, IEA based on ATP2A2 (Hsa)
- nos3.L (nitric oxide synthase 3 L homeolog): implicated via orthology, IEA based on NOS3 (Hsa)
- hsd11b1.S (hydroxysteroid (11-beta) dehydrogenase 1 S homeolog): implicated via orthology, IEA based on HSD11B1 (Hsa)
- npr2.L (natriuretic peptide receptor 2 L homeolog): implicated via orthology, IEA based on NPR2 (Hsa)
- ece1.L (endothelin converting enzyme 1 L homeolog): implicated via orthology, IEA based on ECE1 (Hsa)
- rgs5.L (regulator of G-protein signaling 5 L homeolog): implicated via orthology, IEA based on RGS5 (Hsa)
- atp2a2.L (ATPase, Ca++ transporting, cardiac muscle, slow twitch 2 L homeolog): implicated via orthology, IEA based on ATP2A2 (Hsa)
- phactr1.L (phosphatase and actin regulator 1 L homeolog): implicated via orthology, IEA based on PHACTR1 (Hsa)
- ptpn1.L (protein tyrosine phosphatase non-receptor type 1 L homeolog): implicated via orthology, IEA based on PTPN1 (Hsa)
- rnls.L (renalase, FAD-dependent amine oxidase L homeolog): implicated via orthology, IEA based on RNLS (Hsa)
- slc12a3l.L (solute carrier family 12 member 3 like L homeolog): implicated via orthology, IEA based on SLC12A3 (Hsa)
- nppb.S (natriuretic peptide B S homeolog): marker via orthology, IEA based on NPPB (Hsa)
- atp5pf.S (ATP synthase peripheral stalk subunit F6 S homeolog): marker via orthology, IEA based on ATP5PF (Hsa)
- ptpn1.S (protein tyrosine phosphatase non-receptor type 1 S homeolog): implicated via orthology, IEA based on PTPN1 (Hsa)
- ece1.S (endothelin converting enzyme 1 S homeolog): implicated via orthology, IEA based on ECE1 (Hsa)
- atp5pf.L (ATP synthase peripheral stalk subunit F6 L homeolog): marker via orthology, IEA based on ATP5PF (Hsa)
- hsd11b1.L (hydroxysteroid (11-beta) dehydrogenase 1 L homeolog): implicated via orthology, IEA based on HSD11B1 (Hsa)
- cat.2.S (catalase, gene 2 S homeolog): implicated via orthology, IEA based on CAT (Hsa)
- cat.L (catalase, gene 1 L homeolog): implicated via orthology, IEA based on CAT (Hsa)
- phactr1.S (phosphatase and actin regulator 1 S homeolog): implicated via orthology, IEA based on PHACTR1 (Hsa)
- npr2.S (natriuretic peptide receptor 2 S homeolog): implicated via orthology, IEA based on NPR2 (Hsa)
- rbp4.L (retinol binding protein 4 L homeolog): marker via orthology, IEA based on RBP4 (Hsa)
- cat.3.L (catalase, gene 3 L homeolog): implicated via orthology, IEA based on CAT (Hsa)
- agtr1.S (angiotensin II receptor type 1 S homeolog): implicated via orthology, IEA based on AGTR1 (Hsa)
- grk4.S (G protein-coupled receptor kinase 4 S homeolog): implicated via orthology, IEA based on GRK4 (Hsa)
- rgs5.S (regulator of G-protein signaling 5 S homeolog): implicated via orthology, IEA based on RGS5 (Hsa)
- nos2.L (nitric oxide synthase 2 L homeolog): implicated via orthology, IEA based on NOS2 (Hsa)
- agtr1.L (angiotensin II receptor type 1 L homeolog): implicated via orthology, IEA based on AGTR1 (Hsa)
- add1.S (adducin 1 S homeolog): implicated via orthology, IEA based on ADD1 (Hsa)
- acsm3.L (acyl-CoA synthetase medium chain family member 3 L homeolog): implicated via orthology, IEA based on ACSM3 (Hsa)
- slc12a3.L (solute carrier family 12 member 3 L homeolog): implicated via orthology, IEA based on SLC12A3 (Hsa)
